Gene set: TLR7 and TLR9 in Plasmacytoid Dendritic Cell
Species: Homo sapiens
Database: Enrichr library Elsevier Pathway Collection
Set type: genes taking part in a curated pathway
Resource: http://www.transgene.ru/disease-pathways/

Genes (15):
CCL2, CCL3, CCL5, IFNA1, IFNB1, IL12A, IL12B, IRAK1, IRAK4, MAP3K7, MYD88, NFKBIA, TLR7, TLR9, TRAF6
